# GO0046578 regulation of ras protein signal transduction

Organism: Homo sapiens
Source: miEAA, miRWalk GO mature

microRNAs (24):
hsa-miR-1224-5p, hsa-miR-124-3p, hsa-miR-125a-3p, hsa-miR-1260b, hsa-miR-130b-3p, hsa-miR-134-5p, hsa-miR-149-5p, hsa-miR-155-5p, hsa-miR-16-5p, hsa-miR-186-5p, hsa-miR-1914-5p, hsa-miR-192-5p, hsa-miR-215-5p, hsa-miR-26b-5p, hsa-miR-331-3p, hsa-miR-335-5p, hsa-miR-34a-5p, hsa-miR-423-5p, hsa-miR-484, hsa-miR-615-3p, hsa-miR-7-5p, hsa-miR-877-5p, hsa-miR-93-3p, hsa-miR-93-5p
